Organism: Bos taurus
Source: Gene Ontology annotations
Aspect: biological process
Evidence codes: IEA electronic annotation

Genes annotated directly: involved in, IEA (11):
- A0ABI0NQN4
- A0ABI0NR23
- A0ABI0NTA4
- A0ABI0P1G1
- A0ABI0P1R5
- ADGB (androglobin)
- BABAM2 (BRISC and BRCA1 A complex member 2)
- LYRM1 (LYR motif containing 1)
- POLQ (DNA polymerase theta)
- TERF2 (telomeric repeat binding factor 2)
- TERT (telomerase reverse transcriptase)

Further genes annotated to more specific terms (10):
WRAP53, TEP1, PTGES3, NHP2, HMBOX1, ACD, POT1, XRCC5, RAD50, GAR1

GO term: RNA-templated DNA biosynthetic process
A DNA biosynthetic process that uses RNA as a template for RNA-dependent DNA polymerases (e.g. reverse transcriptase) that synthesize the new strand.
Identifier: GO:0006278
Synonyms: RNA-dependent DNA biosynthetic process
Parent terms: is a DNA biosynthetic process
Child terms with annotated genes: telomere maintenance via telomerase (11)
